Gene set: 3-Methylbut-2-enoyl-CoA
Species: Homo sapiens
Database: Harmonizome dataset MW Enzyme Metabolite Associations
Link: https://www.kegg.jp/entry/C03069
Set type: metabolite
Association: protein-metabolite associations from low-throughput or high-throughput metabolomics studies
Measurement: association by data aggregation

Genes (7):
ACADM, MCCC2, MCCC1, IVD, EHHADH, HADHA, ECHS1
